Gene list: defect in the atrial septum
Species: Homo sapiens
Database: Harmonizome dataset HPO Gene-Disease Associations
Link: http://compbio.charite.de/hpoweb/showterm?id=HP:0001631
Set type: phenotype
Association: gene-phenotype associations by mapping disease genes to disease phenotypes
Measurement: association by data aggregation

Genes (186):
COL11A1, FBN2, RAF1, TMCO1, MMP14, LMNA, BCOR, FANCD2, SMC1A, COMT, CLIP2, STAMBP, MKKS, MAP2K2, FOXF1, B3GAT3, NF1, HCCS, CCBE1, MYH7, SLX4, MED12, LETM1, SHOC2, SMN1,
FANCL, BUB1, CCDC22, ESCO2, LTBP4, FANCC, KMT2D, GPC3, TBL2, MAPK1, TBX2, FKTN, RPS19, PIGO, ABCD4, TSFM, CRKL, FOXC1, UFD1, NSD2, PIGN, ADK, MAP2K1, FANCB, FGFR3,
RIT1, BUB1B, HSPG2, CHST14, TGFBR1, MEIS2, CACNA1D, AGGF1, JAG1, EVC2, NPHP3, SLC29A3, NSD1, DNMT3A, MPST, KRAS, EVC, FANCA, ARVCF, ECE1, B3GALT6, GPC4, NAA10, STRA6, BCR,
PALB2, NFIX, GTF2IRD1, RPL5, FANCE, MEGF8, PCNT, ANK1, SLC19A2, CEP57, BUB3, NELFA, SALL1, TBX20, TBX22, GPC6, CHD7, NODAL, ZEB2, NIPBL, GTF2I, DSE, ZMPSTE24, FANCF, NKX2-5,
UPF3B, ERCC4, GJA1, TLL1, PQBP1, WASHC5, RAB23, SMC3, EFTUD2, SETBP1, ELN, NSDHL, ACTC1, CHRM3, BAZ1B, RBM8A, NOTCH2, PAX3, WT1, ASXL1, GATA4, ATP6V0A2, KDM6A, RFC2, CEP290,
B3GLCT, UBE3B, ARHGAP31, DHCR7, RAD21, CTCF, BRAF, STK4, CREBBP, RNU4ATAC, PTPN11, HIRA, FBN1, RBM10, STRADA, HRAS, UMPS, SEMA3E, FGFR2, RAD51C, KANSL1, FANCI, BMP2, COX7B, SRCAP,
ATIC, LIMK1, PIGA, IRX5, PIK3R2, BRIP1, FANCM, PTF1A, BRCA2, UBR1, MMP2, BPNT2, ZDHHC9, SALL4, HDAC8, ADAMTSL2, AMER1, G6PC3, ROR2, FANCG, EOGT, TGFBR2, SH2B1, TBX1, TBX5,
PHGDH, GP1BB, KIF11, GATA6, NEK1, FLNB, TBX4, KAT6B, MYH6, VPS33B, GDF1
